double outlet right ventricle
Danio rerio, Alliance of Genome Resources disease annotations

Incomplete transposition of the great vessels in which both the AORTA and the PULMONARY ARTERY arise from the RIGHT VENTRICLE. The only outlet of the LEFT VENTRICLE is a large ventricular septal defect (VENTRICULAR SEPTAL DEFECTS or VSD). The various subtypes are classified by the location of the septal defect, such as subaortic, subpulmonary, or noncommitted.

Identifier: DOID:6406
Synonyms: dextrotransposition of aorta; Double Outlet Right Ventricle, Noncommitted VSD; Double Outlet Right Ventricle, Subaortic VSD; Double Outlet Right Ventricle, Subpulmonary VSD; double outlet right ventricle with subpulmonary ventricular septal defect; Taussig Bing Anomaly
Parent terms: is a dextro-looped transposition of the great arteries; is a ventricular septal defect
Evidence codes: IEA electronic annotation

Associated genes (3):
- ece1 (endothelin converting enzyme 1): implicated via orthology, IEA based on Ece1 (Mmu)
- isl1a (ISL LIM homeobox 1a): implicated via orthology, IEA based on ISL1 (Hsa)
- isl1b (ISL LIM homeobox 1b): implicated via orthology, IEA based on ISL1 (Hsa)
